Organism: Danio rerio
Source: FishEnrichr library Phenotype GeneRIF
Set type: genes linked to the term through PubMed papers that mention both

Genes (16):
cxcl12a, cxcr4b, dlx3b, dlx4b, dmrta2, dnaaf4, hes1, htt, lye, mir34b, neurog1, rln1, sox10, sox21a, sparc, ttll3

Gene set: olfactory placode formation
